# ATPase regulator activity

Organism: Macaca mulatta
Source: Gene Ontology annotations
Aspect: molecular function
Evidence codes: IEA electronic annotation

Binds to and modulates the activity of an ATP hydrolysis activity.

Genes annotated directly (1):
- KATNB1 (katanin regulatory subunit B1): enables, IEA

Further genes annotated to more specific terms (14):
- BAG1 (BAG cochaperone 1)
- BAG2 (BAG cochaperone 2)
- BAG3 (BAG cochaperone 3)
- BAG4 (BAG cochaperone 4)
- BAG5 (BAG cochaperone 5)
- GRPEL1 (GrpE like 1, mitochondrial)
- GRPEL2 (GrpE like 2, mitochondrial)
- HSPA4 (heat shock protein family A (Hsp70) member 4)
- HSPA4L (heat shock protein family A (Hsp70) member 4 like)
- HSPBP1 (HSPA (Hsp70) binding protein 1)
- HSPH1 (heat shock protein family H (Hsp110) member 1)
- HYOU1 (hypoxia up-regulated 1)
- PFN1 (profilin 1)
- SIL1 (SIL1 nucleotide exchange factor)

Identifier: GO:0060590
Synonyms: ATP hydrolysis regulator activity
Parent terms: is a nucleoside-triphosphatase regulator activity
Child terms with annotated genes: adenyl-nucleotide exchange factor activity (14)
